Organism: Mus musculus
Source: miEAA, miRWalk GO mature

microRNAs (6):
mmu-miR-124-3p mmu-miR-149-5p mmu-miR-15a-5p mmu-miR-17-5p mmu-miR-340-5p mmu-miR-7b-5p

microRNA set: GO0045499 chemorepellent activity
